SUPT16HP1 (Homo sapiens): relations recorded in curated interaction databases

SUPT16HP1 interacts with EWSR1 (BioGRID) [PMID 24999758].